Organism: Drosophila melanogaster
Source: TransmiR v3, ChIP-seq

Level 1: binding at a predicted promoter (60):
- dme-bantam
- dme-mir-10
- dme-mir-1003
- dme-mir-1010
- dme-mir-1012
- dme-mir-1013
- dme-mir-1015
- dme-mir-10404
- dme-mir-13a
- dme-mir-13b-1
- dme-mir-2281
- dme-mir-2283
- dme-mir-2489
- dme-mir-2493
- dme-mir-263a
- dme-mir-276a
- dme-mir-281-1
- dme-mir-281-2
- dme-mir-286
- dme-mir-2a-1
- dme-mir-2a-2
- dme-mir-2b-1
- dme-mir-2b-2
- dme-mir-2c
- dme-mir-3
- dme-mir-303
- dme-mir-309
- dme-mir-315
- dme-mir-31b
- dme-mir-33
- dme-mir-3644
- dme-mir-375
- dme-mir-4
- dme-mir-4918
- dme-mir-4941
- dme-mir-4946
- dme-mir-4949
- dme-mir-4951
- dme-mir-4956
- dme-mir-4960
- dme-mir-4962
- dme-mir-4968
- dme-mir-4972
- dme-mir-4977
- dme-mir-4978
- dme-mir-4981
- dme-mir-5
- dme-mir-6-1
- dme-mir-6-2
- dme-mir-6-3
- dme-mir-92a
- dme-mir-92b
- dme-mir-9377
- dme-mir-9388
- dme-mir-967
- dme-mir-982
- dme-mir-993
- dme-mir-997
- dme-mir-iab-4
- dme-mir-iab-8

Transcription factor: ash2 (absent, small, or homeotic discs 2)
